# Negative Regulation of Mitotic Cell Cycle Phase Transition (GO:1901991)

Organism: Homo sapiens
Source: Enrichr library GO Biological Process 2026
Set type: genes annotated to a Gene Ontology biological process
Resource: http://www.geneontology.org/

Genes (48):
- INHBA (inhibin subunit beta A)
- KANK2 (KN motif and ankyrin repeat domains 2)
- GPNMB (glycoprotein nmb)
- GPR132 (G protein-coupled receptor 132)
- FAM107A (family with sequence similarity 107 member A)
- GTPBP4 (GTP binding protein 4)
- RBL1 (RB transcriptional corepressor like 1)
- USP44 (ubiquitin specific peptidase 44)
- CDKN1A (cyclin dependent kinase inhibitor 1A)
- STK35 (serine/threonine kinase 35)
- RFPL1 (ret finger protein like 1)
- ZNF655 (zinc finger protein 655)
- HEXIM2 (HEXIM P-TEFb complex subunit 2)
- ACVR1 (activin A receptor type 1)
- JADE1 (jade family PHD finger 1)
- PTEN (phosphatase and tensin homolog)
- RBL2 (RB transcriptional corepressor like 2)
- ZFP36L2 (ZFP36 like 2 zinc finger CCCH-type)
- AVEN (apoptosis and caspase activation inhibitor)
- ZFP36L1 (ZFP36 like 1 zinc finger CCCH-type)
- PRMT2 (protein arginine methyltransferase 2)
- CDKN2D (cyclin dependent kinase inhibitor 2D)
- DCUN1D3 (defective in cullin neddylation 1 domain containing 3)
- CDK2AP2 (cyclin dependent kinase 2 associated protein 2)
- RGCC (regulator of cell cycle)
- CDKN2B (cyclin dependent kinase inhibitor 2B)
- PDIK1L (PDLIM1 interacting kinase 1 like)
- DLG1 (discs large MAGUK scaffold protein 1)
- PKD2 (polycystin 2, transient receptor potential cation channel)
- KLF4 (KLF transcription factor 4)
- GFI1B (growth factor independent 1B transcriptional repressor)
- CRLF3 (cytokine receptor like factor 3)
- MYO16 (myosin XVI)
- RB1 (RB transcriptional corepressor 1)
- E2F7 (E2F transcription factor 7)
- DACT1 (dishevelled binding antagonist of beta catenin 1)
- APC (APC regulator of Wnt signaling pathway)
- PINX1 (PIN2 (TERF1) interacting telomerase inhibitor 1)
- BRD7 (bromodomain containing 7)
- ZC3H12D (zinc finger CCCH-type containing 12D)
- TFDP3 (transcription factor Dp family member 3)
- PKMYT1 (protein kinase, membrane associated tyrosine/threonine 1)
- FBXO5 (F-box protein 5)
- SLFN11 (schlafen family member 11)
- CDC73 (cell division cycle 73)
- CCL2 (C-C motif chemokine ligand 2)
- WEE1 (WEE1 G2 checkpoint kinase)
- FHL1 (four and a half LIM domains 1)
